# brest Cancer Adenocarcinoma gene list

Organism: Homo sapiens
Source: Enrichr library Enrichr Users Contributed Lists 2020
Set type: gene lists contributed by users
Resource: https://maayanlab.cloud/Enrichr

Genes (210):
ADM2, ANLN, AP1M2, ARHGAP11A, ASF1B, ASPM, AURKA, AURKB, BIRC5, BLM, BMP8A, BMP8B, BRIP1, BUB1, BUB1B, CAMK2N2, CCNA2, CCNB1, CCNB2, CCNE2, CDC20, CDC25A, CDC25C, CDC45, CDC6,
CDCA2, CDCA3, CDCA5, CDCA8, CDK1, CDKN3, CDT1, CELSR3, CENPA, CENPE, CENPF, CENPI, CENPK, CENPM, CEP55, CHRNA6, CIT, CKAP2L, CKS2, CLEC5A, CLSPN, CNIH2, COL10A1, COL11A1, CRB3,
CTXN1, DEPDC1, DEPDC1B, DIAPH3, DLGAP5, DTL, E2F1, E2F2, E2F7, E2F8, ECT2, EME1, EPCAM, EPN3, EPYC, ERCC6L, ESCO2, ESM1, ESPL1, ESRP1, EVPL, EXO1, EZH2, F12, FANCA,
FANCI, FOXM1, GABRD, GINS1, GINS2, GJB2, GPRC5A, GPRIN1, GRM4, GRM8, GTSE1, HAGHL, HAPLN1, HCN2, HELLS, HJURP, HMGB3, HMMR, HSD17B6, HSH2D, IBSP, IGSF9, INHBA, IQGAP3, ITPKA,
KIF11, KIF14, KIF15, KIF18A, KIF18B, KIF20A, KIF23, KIF26B, KIF2C, KIF4A, KIF4B, KIFC1, KPNA2, LEF1, LMNB1, LRFN2, MAD2L1, MAPK8IP2, MCM10, MELK, METRN, MKI67, MMP1, MMP11, MMP13,
MND1, MYBL2, NCAPG, NCAPH, NDC80, NEIL3, NEK2, NKAIN1, NUF2, NUP210, NUSAP1, OIP5, PAFAH1B3, PAQR4, PBK, PKMYT1, PLAC1, PLK1, PNPLA7, POC1A, POLQ, PPEF1, PRC1, PROC, PRR19,
PTK6, PTTG1, PTTG2, PTTG3P, PYCR1, RAB26, RAD51, RAD51AP1, RAD54L, RAMP1, RDH16, RDM1, RECQL4, RHPN1, RRM2, RTKN2, RUMY1, RUMY2, RUMY3, RUMY4, SACK1D, SACK1H, SALL4, SBK1, SHCBP1,
SKA1, SKA3, SLC7A5, SPAG5, SPATA17, SPC24, SPC25, SQLE, SRMS, STIL, TACC3, TDO2, TFR2, TJP3, TK1, TLCD1, TMEM132A, TMEM145, TNNT1, TOP2A, TPD52, TPX2, TRIM59, TRIP13, TROAP,
TTK, TYMS, UBE2C, UBE2S, UBE2T, UHRF1, UMODL1, UNC5B, WDR62, ZWINT
